PMC5596382-bcj201771x5.xlsx-Sheet1-DOWN-REGULATED
Homo sapiens, Enrichr library Rummagene signatures

Study: PMC5596382
Set type: gene sets mined from supplementary tables of open-access papers
Resource: https://rummagene.com/

Labelled down (863):
A4GALT, ABCC3, ABCC4, ABLIM1, ABRACL, ABRAXAS1, ACO2, ACP3, ACTR1B, ACYP2, ADAM12, ADAMTS6, ADARB1, ADCK2, ADGRG5, ADM, AEN, AFF2, AFF3, AFMID, AGAP1, AK4, AK4P3, ALDH2, ALKBH7,
AMPD3, ANAPC11, ANK3, ANKRD11, ANKRD13A, ANKRD33B, ANKRD50, ANTXR1, APLNR, ARF5, ARHGAP10, ARHGAP24, ARHGAP28, ARHGEF3, ARID3A, ARID3B, ARL2BP, ARL6IP6, ARMC7, ARPC1A, ARRDC2, ARRDC4, ASAP1, ASB13, ASPN,
ATOX1, ATP10D, ATP13A3, ATP5IF1, ATP5ME, ATP5PF, ATP6V0A1, ATP6V1A, ATP8A1, ATPAF1, AUTS2, AZIN2, B3GALT9, B4GALT5, BACH1, BAMBI, BASP1, BATF, BCL2L14, BCL6, BEND4, BFSP2, BGN, BICC1, BLNK,
BLOC1S1, BMF, BPNT1, BSPRY, BTBD19, C1S, CABLES1, CALCRL, CALD1, CARD11, CASP4, CASP5, CAVIN3, CCDC122, CCDC126, CCDC138, CCDC141, CCDC50, CCDC87, CCNG2, CCR7, CD109, CD22, CD300E, CD69,
CD86, CD9, CDH1, CDH11, CDK11A, CDK11B, CDK14, CDK19, CDK2AP2, CEBPA, CENATAC, CENPW, CEP112, CEP83, CERS4, CFAP20DC, CFAP263, CFAP44, CFH, CHCHD5, CHML, CHMP7, CHORDC1, CHRNA1, CHRNA6,
CIDEA, CIPC, CLEC11A, CLIC4, CLIC5, CLIP2, CMPK1, CNKSR2, CNN3, COL14A1, COMMD8, COPS4, COPZ2, COX7A2, COX7A2P2, COX7C, CPA3, CPE, CPNE3, CPNE5, CPQ, CPXM2, CR2, CRABP2, CRACD,
CREB3L2, CRHBP, CS, CSGALNACT2, CSNK1E, CSRNP3, CSTA, CT45A1, CT45A10, CT45A2, CT45A3, CT45A5, CT45A6, CT45A7, CT45A8, CT45A9, CTHRC1, CTNNA1, CTSK, CUX1, CX3CR1, CYRIA, CYSLTR1, CYTH3, DAAM2,
DACT1, DAPP1, DBI, DCK, DCN, DCPH1, DDR2, DEF8, DENND3, DEPTOR, DGKE, DGKG, DIABLO, DIP2C, DLD, DNAJC10, DNAJC5B, DNMBP, DPEP1, DPT, DPYSL3, DST, DYNLT3, DZIP1, ECM2,
EDIL3, EDRF1, EEIG1, EEPD1, EFCAB3, EFEMP2, EFNA5, EGR3, EIF5A2, ELAPOR1, ELL3, EML1, ENAH, ENPP1, ENPP3, ENTPD1, EPB41L2, ERCC6L2, ERLN, ERP44, ETV6, EYA2, FA2H, FADS3, FAM167A,
FAM171A1, FAM171B, FAM81A, FAP, FBXL7, FCER2, FCMR, FCRL2, FCRL3, FCRL5, FGD6, FGF1, FHL2, FIBIN, FIS1, FKBP10, FLNB, FLRT2, FMO3, FN1, FNBP4, FNDC1, FOXP1, FRMD6, FSCN1,
FSTL1, FUT8, GAB1, GAL3ST4, GAS1, GATD3, GCLM, GCNT1, GCNT2, GET1, GJA1, GJC1, GLI3, GLT8D2, GNAL, GNG11, GNG12, GNG8, GPIHBP1, GPM6A, GPR31, GPR82, GPX4, GPX8, GRAMD1C,
GSN, GUCY1A1, GULP1, GXYLT2, GYPC, H1-1, H1-10, H2AC20, H6PD, HACD1, HCK, HDAC1, HEG1, HELB, HELLS, HERC3, HGSNAT, HINT3, HIP1R, HMCES, HMCN1, HMGN1, HMGN3, HNMT, HOOK1,
HOPX, HOXA2, HOXA7, HOXD8, HS2ST1, HSDL2, HSF5, HSPB8, HTR3A, HTRA1, HVCN1, ICOS, ICOSLG, IER2, IFI44, IFIT1, IFIT1B, IGFBP2, IKZF1, IL12A, IL16, IL18RAP, IL2RA, ILDR1, IMP4,
INPP5A, IQCF6, IQGAP2, IRAG2, IRAK1BP1, IRF4, IRF9, IRS1, ISCA2, ISLR, ITGA6, ITGAV, ITGBL1, ITPKB, JADE3, JAM3, JUP, KANK1, KAT2A, KCNH8, KCNJ1, KCNMB4, KCNN3, KCNQ5, KDR,
KHDRBS3, KIAA1549L, KIF13B, KIF21A, KIRREL1, KLHL5, KMO, KRTAP10-1, KRTAP10-10, KRTAP10-11, KRTAP10-12, KRTAP10-2, KRTAP10-3, KRTAP10-4, KRTAP10-5, KRTAP10-6, KRTAP10-8, KRTAP10-9, KRTAP17-1, KRTAP3-3, L3MBTL4, LAMA2, LAMB2, LAMP3, LANCL1,
LAPTM4B, LARP6, LAT2, LCE1B, LCE1C, LCE1E, LCE1F, LCK, LDOC1, LGALS9, LGALS9B, LGALS9C, LGI2, LHFPL2, LHX2, LIMA1, LIMCH1, LIMD1, LIMK1, LIPT2, LITAF, LMO2, LOXL1, LPAR1, LPIN1,
LRFN5, LRIG3, LRRC15, LSM10, LSM8, LSR, LTBP1, LTBP2, LUC7L3, LUM, LURAP1L, LXN, LY86, LY9, LYPD6B, LYPLAL1, MAML3, MAN1A1, MAP2, MAP2K2, MAP4K4, MAP4K5, MAPK10, MAPK13, MARCHF3,
MARCKSL1, MAST2, MCC, MDH1, MDK, MEF2C, METAP1D, METTL5, MEX3C, MFGE8, MGAT1, MGAT3, MGAT5, MGMT, MGP, MGST2, MICAL2, MLKL, MMADHC, MME, MMP14, MMP7, MNDA, MPC1, MPEG1,
MRC2, MSH6, MT1X, MT2A, MTARC2, MTCL2, MTCP1, MUSTN1, MX1, MX2, MXRA8, MYBL1, MYL6, MYO1B, MYO1E, MYO3B, MYOCD, NAA38, NAP1L3, NAV2, NCKAP1, NDUFA11, NDUFB2, NDUFS7, NEBL,
NEK6, NELL2, NEO1, NET1, NETO2, NEXN, NFATC2IP, NFIA, NFKBID, NFKBIZ, NFU1, NIBAN3, NLRC5, NME6, NNMT, NR4A3, NRIP1, NT5DC2, NUGGC, NXN, OGG1, OLA1, OLFML1, OR10W1, OR2L2,
OR2L3, OR2L5, OR2L8, OR3A1, OR3A3, OR52J3, OR52M1, OR5B21, OR6N2, OR8B12, OTULINL, P2RY10, P2RY12, PABIR1, PABPC1L, PAG1, PALD1, PALLD, PAPLN, PARD3, PARP1, PARVA, PBX1, PCDHGA1, PCDHGA10,
PCDHGA12, PCDHGA4, PCDHGA5, PCDHGA6, PCDHGA7, PCDHGA8, PCDHGA9, PCDHGB1, PCDHGB2, PCDHGB4, PCDHGB5, PCDHGB6, PCDHGB7, PCDHGB8P, PCDHGC3, PCDHGC4, PCDHGC5, PCOLCE, PCYOX1, PDCD4, PDCL3, PDE4B, PDE4D, PDE5A, PDGFC,
PDGFRA, PDGFRB, PDK3, PDLIM1, PDLIM2, PDLIM5, PDZRN3, PGGHG, PGLS, PHEX, PHYH, PIAS2, PIK3C2B, PIK3CG, PIK3IP1, PIM1, PIM2, PIP4K2A, PITPNC1, PITX1, PLAC8L1, PLEK, PLEKHA5, PLEKHF2, PLEKHG2,
PLK2, PLK3, PLS3, PMAIP1, PMEPA1, PMFBP1, PNKD, POLG2, POPDC1, POPDC3, POSTN, PPIC, PPM1N, PPP1R3B, PPP3CC, PRDM1, PRKCA, PRPSAP2, PRRX1, PSIP1, PTAFR, PTGR3, PTGS1, PTK2, PTMS,
PTPN1, PTPN18, PTPN2, PTPRD, PTPRK, PTPRS, PYHIN1, QPCT, RAB11FIP4, RAB32, RAB5C, RABAC1, RAMP1, RAMP3, RANBP2, RAPGEF5, RAPH1, RARB, RARRES2, RASA3, RASGRF2, RASGRP2, RASGRP4, RASL11A, RASL11B,
RBBP8, RBFA, RBFOX2, RBP1, RCAN3, RECK, RETREG1, RFC2, RFLNB, RFTN1, RFTN2, RGCC, RGS18, RGS5, RHEBL1, RHOBTB1, RHOC, RHOF, RILPL2, RMND1, RNF144A, RNF150, RNF186, ROBO1, RPS3A,
RRAS2, RSAD2, RSPO3, RTN1, RUBCNL, RWDD2B, S100Z, S1PR2, S1PR4, SACS, SCIMP, SDC2, SDK1, SEC31B, SEL1L3, SELENOM, SEMA5A, SERF2, SERPINA9, SERPINB6, SERPINF1, SESN2, SETD6, SF3B5, SFT2D1,
SFXN2, SGCB, SH2D3C, SH3BP5, SH3D19, SH3RF1, SIDT1, SIGLEC14, SIGLEC5, SLA, SLAMF1, SLC12A8, SLC1A1, SLC25A19, SLC25A4, SLC29A4, SLC2A13, SLC30A4, SLC35A1, SLC35D4, SLC38A5, SLC43A1, SLC4A5, SLC66A3, SLC6A16,
SLC9A5, SLCO3A1, SLCO5A1, SLITRK4, SMAD1, SMAD7, SMC6, SMCHD1, SMIM14, SMIM19, SMIM20, SMOC2, SNRPG, SNRPGP15, SNX22, SNX30, SNX7, SOD1, SP140, SP140L, SPARC, SPATS2, SPHK1, SPINK2, SPRED2,
SPRR1A, SPSB1, SSBP2, SSBP3, SSPN, SSTR2, STAMBPL1, STAP1, STARD10, STING1, STK33, STX7, SULF1, SVBP, SWAP70, SYBU, SYDE1, SYNDIG1, SYNGR2, SYNJ2BP, SYPL1, TAF12, TANC1, TASOR2, TBX18,
TCAF1, TCF4, TEAD1, TENM3, TENM4, TENT5C, TGIF1, THBS4, THRB, THTPA, THY1, TIAM2, TIMM21, TLK1, TM4SF5, TMEM102, TMEM119, TMEM14B, TMEM14C, TMEM14DP, TMEM14EP, TMEM150C, TMEM200A, TMEM205, TMEM212,
TMEM242, TMEM60, TMIE, TMOD2, TMPRSS6, TMSB15A, TNFRSF13B, TNFRSF13C, TOX2, TPD52L1, TPM1, TPSAB1, TPSB2, TPTEP2-CSNK1E, TRAF3IP2, TRANK1, TRAPPC2, TRIM16, TRIM16L, TRIM32, TRPV2, TSHZ1, TSPAN11, TSPAN13, TSPAN6,
TSPAN7, TSPYL2, TSPYL5, TTC24, TTC9, TWNK, TXLNB, UACA, UBALD2, UGT1A10, UGT1A7, UGT1A8, UGT1A9, UQCC3, UQCR10, UROD, USP32, USP6, VANGL2, VCAM1, VCL, VMA22, VPREB3, VTA1, WDR17,
WDR91, WLS, WNT3, WWTR1, XKRX, XTBD1, ZBTB32, ZBTB38, ZBTB8A, ZC3H12B, ZC4H2, ZCCHC10, ZNF117, ZNF185, ZNF221, ZNF236, ZNF284, ZNF318, ZNF407, ZNF490, ZNF595, ZNF608, ZNF622, ZNF708, ZNF716,
ZNF718, ZNF726, ZNF728, ZNF732, ZNF804A, ZNF90, ZNG1A, ZNG1B, ZNG1C, ZNG1E, ZNG1F, ZPBP2, ZSCAN30
